Organism: Mus musculus
Source: miEAA, miRWalk GO mature

microRNAs (18):
mmu-miR-1a-3p, mmu-miR-541-5p, mmu-miR-324-3p, mmu-miR-758-3p, mmu-miR-362-5p, mmu-miR-425-5p, mmu-miR-124-3p, mmu-miR-15a-5p, mmu-miR-7b-5p, mmu-miR-30e-5p, mmu-miR-181a-5p, mmu-miR-149-5p, mmu-miR-297a-5p, mmu-miR-206-3p, mmu-miR-340-5p, mmu-miR-26a-5p, mmu-miR-24-3p, mmu-let-7b-5p

microRNA set: GO0022857 transmembrane transporter activity
